nuclear pore transmembrane ring
Mus musculus, Gene Ontology annotations

A subcomplex of the nuclear pore complex (NPC) that spans the nuclear membrane and anchors the NPC to the nuclear envelope. In S. cerevisiae, the transmembrane ring is composed of Pom152p, Pom34p, and Ndc1p. In vertebrates, it is composed of Gp210, Ndc1, and Pom121. Components are arranged in 8-fold symmetrical 'spokes' around the central transport channel. A single 'spoke', can be isolated and is sometime referred to as the Ndc1 complex.

Identifier: GO:0070762
Synonyms: NDC1 complex; NDC1 subcomplex
Parent terms: is a nuclear protein-containing complex; part of nuclear pore
Aspect: cellular component
Evidence codes: IBA biological aspect of ancestor

Genes annotated directly (1):
- Ndc1 (NDC1 transmembrane nucleoporin): part of, IBA
